SOX10 (SRY-box transcription factor 10)
Homo sapiens, ChEA3 tissue library, cervix

Content: genes co-expressed with the factor in samples of this tissue

Co-expressed genes (300):
ACTL10, RP11-157L3.9, TMPRSS9, SLC25A39P1, SLC27A1, RPL7L1P3, S100G, RP11-436M15.1, RP11-11M20.2, RP11-17E4.1, AC006028.11, RP11-241M13.2, KRT18P62, MEGF11, RTL10, ZNF638, TUBB4BP2, RP11-345I18.4, LENEP, RP11-483M24.2, ERVFRD-1, RP11-1H8.4, CEP72, RP11-759F5.1, SLC7A10,
WASH5P, C22orf15, RP11-823P9.3, HCRTR1, ITM2BP1, ZNF500, KSR1, PRSS53, ERVW-1, RP11-532F6.2, TSEN15P2, DCAF13P2, ZNF445, NUTM2G, PHKG1P2, TIGD1, AACS, NFX1, RP11-420B22.2, ADAM32, PPARGC1B, RP11-139E19.2, B4GALNT2, APOBEC2, COL9A3,
SZT2, HSD17B1, CYP2T1P, STAG3L5P, DNAAF8, PHKG1, KLC1, ZNF575, PSMD8P1, AC009014.3, C11orf16, RPL31P58, LTO1, PDE10A, GTSF1L, DDX11L1, RP11-793H13.12, EIF5AP3, RPL13P4, STAG3L3, NECAB3, CLN5, ANGPTL7, RRP7BP, SMPD4P1,
TNS2, POU5F1P4, TLE3, AFAP1, RPL9P16, RCC2P4, HSPA8P3, MAP3K12, EFHC1, SRGAP2, POM121L7P, TUBG1P, SAMD11P1, C9orf50, ARHGEF17, POM121L14P, DPH7, CARS1, ZNF7, METTL22, DUTP7, CRIPTOP5, ACP4, SORBS2, KCNC4,
RP11-155N3.4, RP11-12A20.4, POLR3KP2, PLD4, ARFGAP2, C20orf144, TYRO3P, APOL4, CCNJP2, RP11-216N14.5, ZNF471, ZNF646, RP11-184B22.2, RP11-627K11.3, RP11-1394O16.1, MKRN2OS, NOPCHAP1, URB1, CEP295NL, TMIGD2, CSPG4P12, INTU, TOP3A, KCNJ9, AP000347.2,
FARP1, RPL17P40, DPRXP5, ZNF544, RP11-214J9.1, NANOGP1, RPTOR, FANCA, PRMT1P1, POLR1A, SLC22A5, ANKS3, NXNL2, TRAPPC3L, HEMK1, RP11-252I14.1, SARM1, RPAP2, RPL23AP50, ASIP, YRDCP2, DRC2, RP13-1056D16.2, TMC2, TANC2,
RPL7P46, HEATR9, CLK3, FGF13, PRDX2P3, COG8, AC017028.1, BORCS8, RP11-317F20.2, RP11-646I6.3, RP11-775J23.2, LRRC41, CYB5R5, RP11-956A19.1, GOSR2, PDHA1P1, MDM4, POLL, ARGFXP2, SLFNL1, MICAL3, PHYKPL, ENOSF1, WDR4, ZNF324,
YAF2, KANSL1, RP11-124L9.2, RORC, SRD5A1, TOR1AIP2, PCNT, NRDE2, SMIM5, CYP2F1, WDR62, WASH6P, RPL7P49, ENPP7, RP11-108A14.2, PGAM1P11, CIMIP7, RP11-193I22.2, ZBTB35, ART1, CEP68, SMAD2, MAMDC4, CCDC127, ACSF3,
FTH1P24, FBXO15, CTC-461H2.2, AKR1B15, SPATA12, SLC22A23, CCDC57, CAMTA2, TUBB8P1, GS1-214D18.3, RP11-452G18.1, CCDC142, GSTZ1, MZF1, PVALEF, TRAPPC9, ZNF8-ERVK3-1, FANCC, RP11-420K10.1, MYRF, PPP1R1AP1, RP11-592P9.3, JRK, DDX11, RP11-567O18.1,
GRK6, POLR2J2, GPR179, ATP4A, FAM228B, ATAD3B, MCM3AP, ACOT11, RP11-447H19.4, VWA5B2, GADL1, POLR2J3, POTEC, AL356585.1, AL356585.2, RP11-320P11.1, RP11-438N5.2, OBSCN, RP11-597M17.3, OVOL3, SUMO2P16, LOXL3, DZIP1L, VTI1BP4, LINGO4,
ZNF415P1, SMYD4, ZC3H11D, RP11-106D4.3, AC083822.2, RP11-451H23.1, PSMG4, TRMT44, RPL7L1P10, NCKAP5L, RP11-831F12.4, RBM15, MED17, IMMP1LP3, RAD51AP1P1, CFAP100, RPL7L1P12, EXTL1, ZNF814, C2CD3, MIPOL1, RP11-506H20.2, TRAF2, OGG1, FRK,
SLC7A5P1, RP11-116B19.2, RANBP17, PRAP1, MTCL1, KRABD3, CTD-2540L5.9, CSNK1D, HMGN1P7, PFN1P2, CEACAM19, RPL7L1P2, RP11-98J23.1, RPSAP16, PNPLA5, SEC13P1, CCDC122, RP11-1110J8.1, FNTA, CECR7, BCAN, DDX18P1, POLE, RMND5B, MED22
